Organism: Homo sapiens
Source: Enrichr library Rummagene signatures
Set type: gene sets mined from supplementary tables of open-access papers
Resource: https://rummagene.com/

Labelled up (13):
CNNM3, CTDSPL, CYP26B1, DCX, EXOC7, HMGN1, KCNJ15, PTGER2, SLC16A3, SLC44A2, SNED1, UBE4B, UNC119

Gene set: PMC9538974-JCB 202111137 TableS3.xlsx-AD16 EX527 Up Genes GO BP-Unnamed 149
Study: PMC9538974
